response to oxygen-glucose deprivation
Mus musculus, Gene Ontology annotations

Any process that results in a change in state or activity of a cell or an organism (in terms of movement, secretion, enzyme production, gene expression, etc.) as a result of the deprivation of oxygen and glucose.

Identifier: GO:0090649
Synonyms: response to OGD
Parent terms: is a response to nutrient levels; is a response to decreased oxygen levels
Child terms with annotated genes: cellular response to oxygen-glucose deprivation (5)
Aspect: biological process
Evidence codes: IEA electronic annotation; IMP mutant phenotype; ISO sequence orthology

Genes annotated directly (6):
- Sox2 (SRY (sex determining region Y)-box 2): involved in, ISO
- Parp2 (poly (ADP-ribose) polymerase family, member 2): involved in, ISO
- Bnip1 (BCL2/adenovirus E1B interacting protein 1): involved in, IEA
- Bnip3 (BCL2/adenovirus E1B interacting protein 3): involved in, IEA
- Zeb2 (zinc finger E-box binding homeobox 2): involved in, ISO
- Nppc (natriuretic peptide type C): involved in, IMP PMID:29501420

Further genes annotated to more specific terms (5):
Inhba, Becn1, Mapk8, Acvr2a, Dram1
